synovial sarcoma cell
Homo sapiens, Harmonizome dataset TISSUES Text-mining Tissue Protein Expression Evidence Scores

A cell of a malignant neoplasm arising in the synovial membrane of the joints and also in synovial cells of tendons and bursae. (BRENDA Tissue and Enzyme Source Ontology, BTO_0001824)

Set type: tissue
Association: protein-tissue associations from automated text-mining of biomedical literature
Measurement: association by text-mining

Genes (81):
SS18, SSX1, FZD10, SSX4, SSX4B, TLE1, GAB1, TRAF3IP2, SV2C, MIRLET7E, IGF1R, SMARCA5, MAGEA10, PRRC2A, DVL3, CRK, MMP1, BCL2A1, HDAC9, SMARCA2, DAXX, IL1B, CCND1, XRCC4, VAMP3,
STX3, MAGEC1, MAGEA4, CNN1, MET, KDM1A, HAS3, TFE3, H3-7, H3-3B, H3-3A, RFC2, MAGEA1, DVL1, SRSF2, ADAMTS3, ATF2, ANXA7, MIR17, SRC, AXIN2, ADAMTS4, MEFV, SNAP23, EGR1,
CDC25A, TWIST1, ABCG2, HDAC3, IGF2, AURKB, HAS2, GDF15, AKT1, PROM1, SOX10, NSF, HAS1, BCL2, RASSF1, MAGEA3, CRYZ, RAC3, TP53, MMP2, RAC1, STX2, TAGLN, BMI1, F2RL1,
BCL2L1, PTPN1, DKK1, FGF8, ABCC1, PIK3CA
